Organism: Homo sapiens
Source: Enrichr library Elsevier Pathway Collection
Set type: genes taking part in a curated pathway
Resource: http://www.transgene.ru/disease-pathways/

Genes (15):
- C9 (complement C9)
- CD46 (CD46 molecule)
- C5 (complement C5)
- C8A (complement C8 alpha chain)
- CREB1 (cAMP responsive element binding protein 1)
- C7 (complement C7)
- C1R (complement C1r)
- C2 (complement C2)
- C1S (complement C1s)
- STAT3 (signal transducer and activator of transcription 3)
- C4B (complement C4B (Chido/Rodgers blood group))
- CD55 (CD55 molecule (Cromer blood group))
- CD59 (CD59 molecule (CD59 blood group))
- C3 (complement C3)
- C6 (complement C6)

Gene set: CD46/CD55/CD59 Inhibit Complement Mediated Lysis of Cancer Cells
